# Immune deficiency familial variable

Organism: Homo sapiens
Source: Enrichr library Rare Diseases GeneRIF ARCHS4 Predictions
Set type: genes associated with a disease
Resource: https://www.ncbi.nlm.nih.gov/gene/about-generif

Genes (200):
ABCA7, ABTB1, ACAP1, ADAM8, ADCY7, ADGRE2, ADGRE5, AKNA, ALOX5, AOAH, AP5B1, APBB1IP, APOBR, ARAP1, ARHGAP25, ARHGAP27, ARHGAP30, ARHGAP4, ARHGAP45, ARHGAP9, ARHGEF1, ARRB2, ATG16L2, BTN3A1, C5AR1,
CCDC88B, CCR1, CD300LB, CD37, CD4, CD48, CD53, CDC42SE1, CEACAM3, CFP, CORO1A, CORO7, CSF2RB, CSK, CTSS, CYBA, CYTH1, CYTH4, DEF6, DENND1C, DOCK2, DOCK8, DOK3, DPEP2, EFHD2,
ELF4, EVI2B, FERMT3, FGD2, FGD3, FGR, FMNL1, FPR1, GBP2, GMIP, GPSM3, GRK2, GRK6, HCK, HCLS1, HK3, HLA-A, HLA-B, HLA-C, HLA-E, HRH2, ICAM3, IKZF1, IL10RA, IL16,
IL17RA, IL4R, IL6R, INPP5D, IRF1, IRF5, IRF9, ITGAL, ITGAM, ITGAX, JAK3, JAML, KLF13, LAPTM5, LCP1, LCP2, LGALS9, LILRA1, LILRA2, LILRA6, LILRB1, LILRB2, LILRB3, LIMD2, LITAF,
LRCH4, LRRC25, LSP1, LYN, MAN2B1, MOB3A, MPEG1, MX2, MYD88, MYO1F, MYO1G, MYO9B, NADK, NBEAL2, NCF1, NCF1B, NCF1C, NCF2, NCF4, NCKAP1L, NFAM1, NLRC5, NOD2, OSCAR, PARVG,
PIK3AP1, PIK3CD, PIK3R5, PILRA, PLCB2, PLEKHO2, PPM1M, PPP1R18, PRKCD, PSD4, PSTPIP1, PTAFR, PTK2B, PTPN6, PTPRC, RAC2, RASAL3, RASGRP2, RASGRP4, RASSF5, RELB, RELT, RGS14, RHOG, RIN3,
RIPOR2, RNF149, RNF166, RPS6KA1, RUNX3, SASH3, SECTM1, SELPLG, SH3BP1, SHKBP1, SIGLEC14, SIGLEC5, SIGLEC9, SIPA1, SIRPB1, SIRPB2, SLC15A3, SMAP2, SPI1, STAT6, STK10, STX11, STXBP2, SUN2, SYK,
TAGAP, TAP1, TBC1D10C, TBXAS1, TCIRG1, TFEB, TGFB1, THEMIS2, TLR2, TLR8, TMC6, TMC8, TNFRSF14, TNFRSF1B, TNIP1, TRIM22, TYK2, TYMP, UNC93B1, VASP, VAV1, VSIR, WAS, WIPF1, ZDHHC18
